# head of humerus

Organism: Mus musculus
Source: Alliance of Genome Resources curated wild-type expression
Aspect: anatomical structure

Genes expressed here (3):
- Acan (aggrecan): (TS26, immunohistochemistry) PMID:21148564
- Col2a1 (collagen, type II, alpha 1): (TS26, immunohistochemistry) PMID:21148564
- Hapln1 (hyaluronan and proteoglycan link protein 1): (TS26, immunohistochemistry) PMID:21148564

Identifier: EMAPA:25050
Parent terms: part of humerus
